# polyamine transmembrane transporter activity

Organism: Bos taurus
Source: Gene Ontology annotations
Aspect: molecular function
Evidence codes: IBA biological aspect of ancestor; IEA electronic annotation

Enables the transfer of polyamines, organic compounds containing two or more amino groups, from one side of a membrane to the other.

Genes annotated directly (3):
- ATP13A5 (ATPase 13A5): enables, IBA
- ATP13A4 (ATPase 13A4): enables, IBA
- SLC45A4 (solute carrier family 45 member 4): enables, IEA

Further genes annotated to more specific terms (5):
- ATP13A3 (ATPase 13A3)
- SLC22A1 (solute carrier family 22 member 1)
- SLC22A16 (solute carrier family 22 member 16)
- SLC22A2 (solute carrier family 22 member 2)
- SLC47A1 (solute carrier family 47 member 1)

Identifier: GO:0015203
Parent terms: is a transmembrane transporter activity
Child terms with annotated genes: ABC-type polyamine transporter activity (1); putrescine transmembrane transporter activity (4); spermidine transmembrane transporter activity (2)
